Disease: autosomal recessive nonsyndromic deafness 86
Species: Xenopus laevis
Database: Alliance of Genome Resources disease annotations
Description: An autosomal recessive nonsyndromic deafness that has material basis in mutation in the TBC1D24 gene on chromosome 16p13.
Identifier: DOID:0110532
Synonyms: autosomal recessive deafness 86; AUTOSOMAL RECESSIVE NONSYNDROMIC HEARING LOSS 86; DFNB86
Parent terms: is a autosomal recessive nonsyndromic deafness
Evidence codes: IEA electronic annotation

Associated genes (3):
- tbc1d24.2.L (TBC1 domain family, member 24, gene 2 L homeolog): implicated via orthology, IEA based on TBC1D24 (Hsa)
- tbc1d24.2.S (TBC1 domain family, member 24, gene 2 S homeolog): implicated via orthology, IEA based on TBC1D24 (Hsa)
- tbc1d24.L (TBC1 domain family member 24 L homeolog): implicated via orthology, IEA based on TBC1D24 (Hsa)
